Organism: Drosophila melanogaster
Source: Gene Ontology annotations
Aspect: biological process
Evidence codes: IBA biological aspect of ancestor; IEA electronic annotation; ISS sequence or structural similarity

Genes annotated directly (3):
- eIF3a: involved in, IBA; IEA
- eIF5: involved in, IBA
- eIF5B: involved in, ISS

Genes annotated directly: involved in, IEA (15):
eIF3c, eIF3k, eIF3g1, eIF3f2, eIF3e, eIF3d2, eIF3j, eIF3m, eIF3i, eIF3b, eIF3g2, eIF3l, eIF3h, eIF3f1, eIF3d1

GO term: formation of cytoplasmic translation initiation complex
Joining of the large ribosomal subunit with the translation preinitiation complex, with release of IF2/eIF2 and IF3/eIF3 or IF5B/eIF5B. This leaves the functional ribosome at the AUG, with the methionyl/formyl-methionyl-tRNA positioned at the P site.
Identifier: GO:0001732
Synonyms: cytoplasmic translation initiation complex assembly
Parent terms: is a protein-RNA complex assembly; part of cytoplasmic translational initiation
